# GO0070306 lens fiber cell differentiation

Organism: Homo sapiens
Source: miEAA, miRWalk GO mature

microRNAs (26):
hsa-let-7a-5p, hsa-let-7e-5p, hsa-miR-10a-5p, hsa-miR-122-5p, hsa-miR-1229-3p, hsa-miR-124-3p, hsa-miR-128-3p, hsa-miR-148b-3p, hsa-miR-155-5p, hsa-miR-17-5p, hsa-miR-181a-5p, hsa-miR-18a-5p, hsa-miR-192-5p, hsa-miR-193b-3p, hsa-miR-200a-3p, hsa-miR-21-5p, hsa-miR-215-5p, hsa-miR-24-3p, hsa-miR-26b-5p, hsa-miR-30a-5p, hsa-miR-30b-5p, hsa-miR-32-5p, hsa-miR-335-5p, hsa-miR-340-5p, hsa-miR-633,
hsa-miR-744-5p
